primordial germ cell of trunk mesenchyme
Mus musculus, Alliance of Genome Resources curated wild-type expression

Identifier: EMAPA:16190
Parent terms: is a primordial germ cell; part of trunk mesenchyme
Aspect: anatomical structure

Genes expressed here (2):
- Kit (Kit proto-oncogene receptor tyrosine kinase): (TS17, RNA in situ) PMID:1713863; (TS12, RNA in situ) PMID:1713863
- Pou5f1 (POU domain, class 5, transcription factor 1): (TS15, immunohistochemistry) PMID:30390611; (TS13, immunohistochemistry) PMID:30390611; 1 more
